# phosphatidylcholine transfer activity

Organism: Mus musculus
Source: Gene Ontology annotations
Aspect: molecular function
Evidence codes: IC inferred by curator; IDA direct assay; IEA electronic annotation; IMP mutant phenotype; ISO sequence orthology; ISS sequence or structural similarity

Removes phosphatidylcholine from a membrane or a monolayer lipid particle, transports it through the aqueous phase while protected in a hydrophobic pocket, and brings it to an acceptor membrane or lipid particle.

Genes annotated directly (8):
- Stard7 (StAR related lipid transfer domain containing 7): enables, IC; ISS; IEA; ISO
- Pitpnb (phosphatidylinositol transfer protein, beta): enables, ISS; ISO
- Abca3 (ATP-binding cassette, sub-family A member 3): enables, ISS; IEA; ISO
- Tmem63b (transmembrane protein 63b): enables, IDA PMID:39424995
- Pitpna (phosphatidylinositol transfer protein, alpha): enables, IDA PMID:8049244; ISO; IEA
- Mttp (microsomal triglyceride transfer protein): enables, ISO; IEA
- Pltp (phospholipid transfer protein): enables, IMP PMID:10079112; IEA; ISO
- Scp2 (sterol carrier protein 2, liver): enables, ISO; ISS

Identifier: GO:0120019
Synonyms: phosphatidylcholine carrier activity
Parent terms: is a phospholipid transfer activity
